Compound: 5-HYDROXYTRYPTAMINE
Species: Homo sapiens
Database: DGIdb

Targets (15):
- DRD1 (dopamine receptor D1): agonist; GuideToPharmacology
- DRD5 (dopamine receptor D5): agonist; GuideToPharmacology
- HTR1A (5-hydroxytryptamine receptor 1A): agonist; GuideToPharmacology
- HTR1B (5-hydroxytryptamine receptor 1B): agonist; GuideToPharmacology
- HTR1D (5-hydroxytryptamine receptor 1D): agonist; GuideToPharmacology
- HTR1E (5-hydroxytryptamine receptor 1E): agonist; GuideToPharmacology
- HTR1F (5-hydroxytryptamine receptor 1F): agonist; GuideToPharmacology
- HTR2A (5-hydroxytryptamine receptor 2A): agonist; GuideToPharmacology
- HTR2B (5-hydroxytryptamine receptor 2B): agonist; GuideToPharmacology
- HTR2C (5-hydroxytryptamine receptor 2C): agonist; GuideToPharmacology
- HTR4 (5-hydroxytryptamine receptor 4): agonist; GuideToPharmacology
- HTR5A (5-hydroxytryptamine receptor 5A): agonist; GuideToPharmacology
- HTR6 (5-hydroxytryptamine receptor 6): agonist; GuideToPharmacology
- HTR7 (5-hydroxytryptamine receptor 7): agonist; GuideToPharmacology
- SLC36A1 (solute carrier family 36 member 1): inhibitor; GuideToPharmacology
